Organism: Homo sapiens
Source: Gene Ontology annotations
Aspect: molecular function
Evidence codes: EXP inferred from experiment; IEA electronic annotation

Genes annotated directly (1):
- NUDT1: enables, EXP PMID:32144205; IEA

GO term: N6-methyl-(d)ATP hydrolase activity
Catalysis of the reaction N6-methyl-(d)ATP + H2O = N6-methyl-(d)AMP + diphosphate + H+.
Identifier: GO:0106431
Parent terms: is a hydrolase activity, acting on acid anhydrides, in phosphorus-containing anhydrides
